Curated Gene Ontology annotations of one organism
Evidence codes: ISS sequence or structural similarity

host cell Golgi membrane (cellular component, GO:0044178)
- GP (Envelopment polyprotein): located in, ISS

host cell endoplasmic reticulum membrane (cellular component, GO:0044167)
- GP: located in, ISS

host cell mitochondrion (cellular component, GO:0033650)
- GP: located in, ISS

host cell surface (cellular component, GO:0044228)
- GP: located in, ISS

virion membrane (cellular component, GO:0055036)
- GP: located in, ISS

Organism: Puumala virus k27
